NEUROG2 (Homo sapiens): relations recorded in MSigDB transcription factor motif sets

NEUROG2 has its expression controlled by AHR; ARNT; BPTF; ESRRA; FOXO4; GATA4; HAND1; HNF4A; LEF1; MEIS1; MYOD1; NR2F2; POU3F2; PPARA; STAT5A.